NR1I2 (nuclear receptor subfamily 1 group I member 2)
Homo sapiens, ChEA3 tissue library, liver

Content: genes co-expressed with the factor in samples of this tissue

Co-expressed genes (300):
MOGAT2, ACOX2, UPB1, CYP4F12, IVD, SARDH, HAO1, ACSM2B, ABCG8, DHTKD1, HAO2, CYP4F3, AZGP1P1, ECHDC2, NR1I3, BDH1, MAT1A, CYP4F2, SEC14L2, SLC22A1, FMO3, BHMT2, CES3, PIPOX, SLC27A5,
OGDHL, ACSM2A, CYP4A11, SHMT1, ACACB, XDH, SLC28A1, DMGDH, MTARC2, KLKB1, PCK2, FAHD2A, ACBD4, SLC22A7, ABCG5, TTC38, DPYS, UROC1, GCKR, SLC16A2, ADHFE1, CYP8B1, EHHADH, GLYATL1, ALDH8A1,
EPHX2, ABCC6, HSD17B6, SLC25A13, GRHPR, GLYCTK, SUOX, HAAO, HOGA1, LRRC3, DHRS1, GLYAT, PGM1, ALDH5A1, CMBL, PROC, RANBP10, ALDH2, CYP2A6, KLC4, TMT1A, GATM, PBLD, GCGR, FTCD,
SCP2, CYP27A1, LDHD, SLC6A12, ACADL, SLC6A1, GNE, CAT, GFOD2, ITIH1, SERPINA4, SLC47A1, CYP2C9, C3P1, PRODH2, CDH23, NDRG2, ACSM5, GBA3, DAO, TKFC, SFXN5, CRY2, MAOB, GPD1,
DBH, CYP4V2, RORC, F11, PHYHD1, HMGCS2, SERPINC1, PNPO, PON1, ADH6, SORD, PFKFB1, CYP4A22, BAAT, GBP7, DCAF11, AZGP1, SLC10A1, IYD, NUGGC, ENTPD5, SLC6A13, AGXT, ZNF385B, ALDH9A1,
APBA1, FAM149A, CYP2J2, PAH, GGCX, FOLH1, CBS, TUBE1, C1R, RDH16, SLC25A42, FMO4, LCAT, ABAT, SLCO2B1, SLC46A3, TTC31, HMGCL, BPHL, GYS2, F12, BHMT, CUX2, SIRT5, ACOT12,
FETUB, ALDH4A1, KHK, MMUT, OXER1, AKR1D1, C6, AADAT, OAF, GLS2, ARID3C, ALDOB, HADH, MYORG, TTPAL, SMIM14, ALDH1L1, MTARC1, EPB41L4B, HSD11B1, ANO1, PEX11A, AR, FAAH, GHR,
C1RL, GCDH, ACSL1, TMPRSS6, PNPLA7, SLC25A20, CYP2C8, FOLH1B, ETNK2, ALDH6A1, LIPG, THNSL2, SLC35D1, PER3, MTHFD1, HGFAC, AFM, FANCC, SLC25A18, SLC2A2, SPRYD4, RAPH1, C1S, MCCC2, TCEA3,
HJV, ST3GAL6, CRYL1, ALB, USH2A, TRPV1, SLC38A4, TEF, C8A, NAGS, ASPG, ADAMTS13, HPN, SMOC1, CES4A, RP5-966M1.6, PALM3, APOF, PSD4, TFR2, RFPL4A, ADH1C, DHX58, CHN2, RAB26,
F9, GPLD1, SLC27A2, ABHD14B, HAPLN4, C8B, PHAF1, CTSO, PROZ, HSD17B4, PARP3, GC, ADH1B, HOMER2, SRD5A1, TAPT1, PIGV, SUCLG2, LPAL2, AMT, SEPSECS, PTH1R, CDO1, AGMAT, SERPINA6,
FXYD1, ITIH4, TDO2, ACADS, KNG1, PAIP2B, HNF4A, SLC66A2, NNT, LPA, SERPIND1, IDO2, PAN2, CHAD, ALAD, CIDEB, IGFALS, ARSD, PCTP, BCKDHB, ACBD5, CDHR5, IL27, CES2, HAGH,
SLC22A3, NBPF13P, ADH1A, AQP9, F2, GRAMD1C, BTD, ZFP1, ACOX1, TNS2, N4BP2L1, CPN2, EXOC3L4, VIPR1, HSD17B13, CYP2D6, CLDN14, ADI1, TMEM220, TMEM198B, NADK2, ADGRA3, PGLYRP2, MASP1, ENOSF1
